Organism: Homo sapiens
Source: miEAA, NPInter precursor

microRNAs (2):
hsa-mir-222, hsa-mir-320a

microRNA set: FAM83G
